Organism: Mus musculus
Source: miEAA, NPInter mature

microRNAs (5):
- mmu-miR-196a-5p
- mmu-miR-290a-5p
- mmu-miR-292a-5p
- mmu-miR-293-5p
- mmu-miR-544-5p

microRNA set: NONMMUG035079
